Organism: Homo sapiens
Source: Enrichr library PhenGenI Association 2021
Set type: genes mapped to variants associated with a trait
Resource: https://www.ncbi.nlm.nih.gov/gap/phegeni

Genes (383):
AADACL2, ABCB11, ABI3BP, ACACB, ACER2, ADH5P2, ADRA1B, AGAP1, AGBL1-AS1, AIFM3, AJAP1, AKR1B10P2, AMIGO2, ANKRD53, ANO2, ANXA1, APOLD1, APOOP5, ARHGAP28, ARHGAP42, ARL2BPP7, ARL4C, ARPC3P3, ASL, ASPHD2,
ASTN2, ATP5PBP4, ATRNL1, BCL2, BET1, BHLHE23, BTBD3, CACNB2, CASP3P1, CBFA2T3, CBLN2, CBLN4, CCDC33, CCDC88C, CDC14C, CDH18, CDH20, CDH23, CDK15, CDK5RAP2, CDKAL1, CDRT15P1, CES1P1, CH25H, CIAO3,
CIBAR1-DT, CICP17, CLIP4, CNTN4, CNTN6, COBL, COL19A1, COL1A2, COX6CP5, COXFA4, CPM, CPSF6, CRCT1, CREG2, CRIPTOP4, CRPP1, CXCL16, CYCSP3, CYCSP40, CYLC2, CYP11A1, CYP4F35P, CYRIB, DDR2, DIO2,
DNAJB7, DNAJC15, DTD1, EDIL3, ELAC2, ELL2P2, EPHA4, ERG, FABP5P10, FAM110B, FAM20A, FAM32DP, FGD3, FIBCD1, FLJ33581, FOXL1, FOXN4, FTH1, FTH1P5, FXNP1, FXYD2, FXYD6-FXYD2, FZD7, G6PC2, GABRB3,
GALR1, GAPDHP53, GAPDHP56, GCNT1, GIMAP7, GLRX3P2, GLT6D1, GMCL2, GNPATP, GPC5, GPM6A, GPR139, GRID1-AS1, GRIN2B, GTSCR1, GUSB, HMGB1P18, HMGB1P29, HNF4G, HNRNPA1P46, HPS4, HS2ST1, HS3ST3A1, HSPA8P10, HSPA8P8,
HTR7, IGBP1P5, IGFBP7-AS1, IGSF11, IL36G, IL37, ISCA1P6, ITPRID2, IZUMO1R, JPH1, KCNA5, KCNJ6, KCNMA1, KCTD19, KIF16B, KLF6, KLHL42, KRT18P16, LAMC3, LARGE1, LCE3E, LILRB4, LINC00052, LINC00184, LINC00276,
LINC00290, LINC00308, LINC00648, LINC00693, LINC00707, LINC00877, LINC01111, LINC01132, LINC01250, LINC01271, LINC01312, LINC01376, LINC01446, LINC01550, LINC02906, LINC02914, LNP1, LOC100130207, LOC101927120, LOC101927244, LOC101927400, LOC101927740, LOC101927787, LOC101927954, LOC101929085,
LOC101929507, LOC101929560, LOC102467226, LOC102723811, LOC102724632, LOC339529, LOC401478, LOC643542, LOC90768, LPAR1, LRATD1, LRIG3, LRPPRC, LRRC36, MAN1A1, MAPK6P2, MAPRE1P1, MARCHF1, MATN1, MBP, MECOM, MED11, MGAT5, MICU3, MIDN,
MIR124-1, MIR138-1, MIR147A, MIR3144, MIR4268, MIR4275, MIR4278, MIR4417, MIR4679-1, MIR5186, MIR548H3, MIR548Y, MIR5696, MIR6078, MITF, MOB3A, MOCS3P2, MPPED1, MRPL42P4, MRPS18A, MSLN, MSRA, MTND3P4, MTNR1B, MVB12B,
MYO18B, MYT1L-AS1, NAALADL2, NCKAP5, NCSTN, NETO1, NEUROD1, NHLH1, NHP2, NLRP1, NLRP10, NPVF, NRXN3, NT5C1B, NTF3, ODF1, OR10J6P, OR1F12P, OR2B8, OR2T12, OR2T33, OSBPL3, OTOL1, PA2G4P2, PAEP,
PANX1, PBX3, PDE11A, PDE1C, PDE6C, PDE8A, PDZD2, PGR, PHACTR1, PLEKHA2, PLEKHG4, PLIN3, POM121L12, PPM1B, PRKAR1A, PRLR, PROK2, PRR16, PRUNE2, PTGER3, PTHLH, PTMAP8, PTPRG, PTPRU, PYHIN1,
R3HDM2P1, RAF1P1, RGS18, RGS7, RIMS2, RNA5SP176, RNA5SP291, RNA5SP32, RNA5SP487, RNA5SP495, RND3, RNF149, RNF8, RNU1-14P, RNU4ATAC2P, RNU7-51P, RORB, RPL10AP3, RPL12P4, RPL13AP15, RPL15P3, RPL18AP17, RPL18P1, RPL21P103, RPL21P80,
RPL22P7, RPL23AP29, RPL23AP44, RPL26P31, RPL30P10, RPL39P30, RPL7AP28, RPL7L1P9, RPP30, RPS15AP20, RPS15AP3, RPS21P5, RPS2P37, RPS3AP32, RPS3AP5, RPS5P5, RPSAP32, RYR3, SACK1H, SALL4P3, SAMD3, SAP30L, SCUBE1, SDK2, SEMA5A,
SEMA7A, SEPTIN9, SERTAD4-AS1, SEZ6L, SFMBT2, SH3BGR, SH3BP4, SLC17A9, SLC24A3, SLC25A33, SLC38A4, SLC6A6, SLC9A9, SMIM21, SNORD3F, SNORD3P3, SNRPD2P1, SNTB1, SPON1, SPSB1, SRGAP1, SSU72, STOX2, SUCLG2-DT, SUMF1,
SYT14, SYTL3, TARID, TBC1D15, TENM4, TERF1P2, TFIP11, TMEM100, TMEM132D, TMEM45A, TMEM97P2, TNS1, TNS3, TOMM22P6, TOPAZ1, TRAPPC11, TRSUP-CTA3-1, TSHZ1, TSPAN18, TTC23L, TTLL11, TXNRD1, UAP1, UBA52P1, UMAD1,
VKORC1L1, VWC2, WDFY4, WSCD1, XPNPEP3, ZBTB10, ZBTB16, ZNF518B

Set: Blood Glucose
